Factor: CTCFL (CCCTC-binding factor like) (part 5 of 7)
Species: Homo sapiens
Database: GTRD 20.06
Method: at least one ChIP-seq meta-cluster of the factor in the promoter, -1000 to +100 bp from the transcription start site

Bound genes, continued:
LINC01886, LINC01890, LINC01902, LINC01919, LINC01923, LINC01925, LINC01962, LINC01970, LINC01978, LINC01990, LINC02008, LINC02018, LINC02028, LINC02029, LINC02068, LINC02074, LINC02093, LINC02098, LINC02118, LINC02125, LINC02128, LINC02130, LINC02166, LINC02168, LINC02175,
LINC02181, LINC02192, LINC02193, LINC02202, LINC02210, LINC02226, LINC02236, LINC02249, LINC02264, LINC02268, LINC02280, LINC02303, LINC02321, LINC02323, LINC02352, LINC02356, LINC02361, LINC02366, LINC02372, LINC02377, LINC02418, LINC02453, LINC02454, LINC02458, LINC02476,
LINC02482, LINC02506, LINC02522, LINC02532, LINC02534, LINC02537, LINC02552, LINC02569, LINC02583, LINC02587, LINC02593, LINC02609, LINC02610, LINC02611, LINC02614, LINC02615, LINC02623, LINC02684, LINC02709, LINC02716, LINC02722, LINC02724, LINC02733, LINC02739, LINC02749,
LINC02762, LINC02774, LINC02777, LINC02783, LINC02798, LINC02800, LINC02823, LINC02843, LINC02846, LINC02848, LINC02863, LINC02864, LINC02870, LINC02872, LINC02875, LINC02882, LINC02901, LINC02920, LINC02936, LINC02944, LINC02965, LINC02980, LINC02981, LINC02983, LINC02985,
LINC02987, LINC03008, LINC03009, LINC03011, LINC03014, LINC03015, LINC03017, LINC03021, LINC03022, LINC03033, LINC03034, LINC03050, LINC03051, LINC03052, LINC03057, LINC03100, LINC03126, LINC03143, LINC03146, LINC03234, LINC03235, LINGO1, LINGO1-AS2, LINS1, LIPA,
LIPC-AS1, LIPE, LIPG, LIPT1, LIPT2, LIPT2-AS1, LITAF, LITATS1, LIX1, LIX1L, LIX1L-AS1, LL0XNC01-250H12.3, LLGL1, LLGL2, LLPH-DT, LMAN2, LMAN2L, LMBR1, LMBR1L, LMBRD1, LMBRD2, LMCD1, LMF1, LMF2, LMLN,
LMNA, LMNB1, LMNB1-DT, LMNB2, LMNTD2, LMO1, LMO2, LMO4, LMO7, LMO7-AS1, LMTK1, LMTK2, LMTK3, LMX1A, LMX1B, LMX1B-DT, LNC-LBCS, LNCATV, LNCMB1, LNCOC1, LNCTAM34A, LNP1, LNPEP, LNPK, LNX2,
LOC100128093, LOC100128293, LOC100128770, LOC100129434, LOC100130612, LOC100287243, LOC100287290, LOC100287808, LOC100288637, LOC100289230, LOC100419318, LOC100419928, LOC100420066, LOC100422398, LOC100422399, LOC100422528, LOC100505942, LOC100506235, LOC100506474, LOC100507053, LOC100507250, LOC100507562, LOC100533852, LOC100533997, LOC100652758,
LOC100996437, LOC100996660, LOC101926907, LOC101926948, LOC101927344, LOC101927434, LOC101927468, LOC101927495, LOC101927609, LOC101927687, LOC101927702, LOC101927708, LOC101927822, LOC101927993, LOC101928053, LOC101928295, LOC101928499, LOC101928782, LOC101928796, LOC101928893, LOC101928965, LOC101928994, LOC101929073, LOC101929270, LOC101929408,
LOC101929488, LOC101929536, LOC101929566, LOC101929609, LOC101929657, LOC101929698, LOC101930100, LOC102723324, LOC102723971, LOC102724023, LOC102724087, LOC102724135, LOC102724159, LOC102724594, LOC105274304, LOC105369147, LOC105369167, LOC105369187, LOC105369306, LOC105369558, LOC105369728, LOC105369885, LOC105370061, LOC105370103, LOC105370532,
LOC105370645, LOC105370777, LOC105370792, LOC105370802, LOC105370941, LOC105370947, LOC105371062, LOC105371083, LOC105371240, LOC105371430, LOC105371789, LOC105371899, LOC105372165, LOC105372244, LOC105372295, LOC105372424, LOC105372430, LOC105372435, LOC105372480, LOC105372524, LOC105372558, LOC105372705, LOC105372710, LOC105372969, LOC105372990,
LOC105373974, LOC105374235, LOC105374655, LOC105374796, LOC105374971, LOC105374974, LOC105375303, LOC105375614, LOC105375875, LOC105376060, LOC105376805, LOC105376944, LOC105377134, LOC105377155, LOC105377543, LOC105378482, LOC105378933, LOC105379311, LOC107984399, LOC107984643, LOC107984851, LOC107984948, LOC107985020, LOC107985101, LOC107985532,
LOC107985792, LOC107986277, LOC107987282, LOC112267969, LOC112267992, LOC112268173, LOC112268270, LOC115308161, LOC122526780, LOC124900175, LOC124900188, LOC124900192, LOC124900193, LOC124900205, LOC124900217, LOC124900256, LOC124900270, LOC124900275, LOC124900316, LOC124900339, LOC124900370, LOC124900372, LOC124900375, LOC124900473, LOC124900637,
LOC124900886, LOC124901168, LOC124901355, LOC124901405, LOC124901582, LOC124902280, LOC124902629, LOC124902727, LOC124902769, LOC124902860, LOC124903031, LOC124903398, LOC124903523, LOC124903629, LOC124903667, LOC124903670, LOC124903750, LOC124903852, LOC124903931, LOC124904039, LOC124904048, LOC124904154, LOC124904411, LOC124904522, LOC124904535,
LOC124904544, LOC124904642, LOC124904668, LOC124904695, LOC124904701, LOC124904795, LOC124904890, LOC124904917, LOC124905013, LOC124905068, LOC124905069, LOC124905134, LOC124905176, LOC124905258, LOC124906382, LOC124906712, LOC124906892, LOC124907725, LOC124907880, LOC124907890, LOC124909376, LOC127814295, LOC283683, LOC284788, LOC375196,
LOC388282, LOC389199, LOC390332, LOC400026, LOC400622, LOC642361, LOC645967, LOC646548, LOC729654, LOC729732, LOC730098, LOC730668, LOH12CR2, LONP1, LONP2, LONRF1, LONRF2P1, LONRF3, LOX, LOXHD1, LOXL1, LOXL1-AS1, LOXL2, LOXL3, LOXL4,
LPAR1, LPAR2, LPAR3, LPCAT1, LPCAT2, LPCAT3, LPCAT4, LPGAT1, LPGAT1-AS1, LPIN1, LPIN2, LPIN3, LPL, LPP, LPP-AS2, LPXN, LRAT, LRATD1, LRATD2, LRBA, LRCH1, LRCH3, LRCH4, LRFN2, LRFN3,
LRFN4, LRFN5, LRGUK, LRIF1, LRIG1, LRIG2, LRIG2-DT, LRIG3, LRIG3-DT, LRMDA, LRP1, LRP10, LRP11, LRP11-AS1, LRP12, LRP2, LRP2BP, LRP3, LRP4-AS1, LRP5, LRP5L, LRP6, LRP8, LRPAP1, LRPPRC,
LRR1, LRRC1, LRRC10B, LRRC14, LRRC15, LRRC2, LRRC20, LRRC23, LRRC24, LRRC25, LRRC27, LRRC28, LRRC3, LRRC3-DT, LRRC32, LRRC34, LRRC36, LRRC37A17P, LRRC37A3, LRRC37A5P, LRRC37A6P, LRRC37A7P, LRRC37B, LRRC38, LRRC4,
LRRC40, LRRC41, LRRC42, LRRC43, LRRC45, LRRC46, LRRC47, LRRC49, LRRC4B, LRRC4C, LRRC51, LRRC57, LRRC58, LRRC59, LRRC63, LRRC7, LRRC71, LRRC74B, LRRC75A, LRRC75B, LRRC78P, LRRC8A, LRRC8B, LRRC8C, LRRC8C-DT,
LRRC8D, LRRC8E, LRRC9, LRRCC1, LRRD1, LRRFIP1, LRRFIP2, LRRIQ1, LRRIQ3, LRRK1, LRRK2, LRRN1, LRRN4, LRRTM3, LRSAM1, LRWD1, LSG1, LSM1, LSM10, LSM11, LSM12, LSM14A, LSM14B, LSM2, LSM3,
LSM4, LSM5, LSM7, LSM8, LSP1, LSR, LSS, LST1, LTA4H, LTAP1, LTB4R, LTB4R2, LTBP1, LTBP2, LTBP3, LTBP4, LTBR, LTF, LTO1, LTV1, LUC7L, LUC7L2, LUC7L3, LURAP1, LURAP1L,
LURAP1L-AS1, LUZP1, LUZP2, LXN, LY6D, LY6E, LY6G5C, LY6K, LY6S-AS1, LY75, LY75-CD302, LYAR, LYL1, LYN, LYNX1, LYPD1, LYPD5, LYPD6, LYPD6B, LYPLA1, LYPLA2, LYPLAL1, LYPLAL1-DT, LYRM1, LYRM2,
LYRM4, LYRM7, LYRM9, LYSET, LYSMD1, LYSMD2, LYSMD3, LYSMD4, LYST, LYZ, LZIC, LZTFL1, LZTR1, LZTS1, LZTS2, LZTS3, M1AP, M6PR, MACC1, MACF1, MACIR, MACO1, MACROD1, MACROD2, MACROH2A1,
MACROH2A2, MAD1L1, MAD2L1, MAD2L1BP, MAD2L2, MADCAM1, MADD, MAEA, MAEL, MAF, MAF1, MAFA, MAFB, MAFF, MAFG, MAFG-AS1, MAFK, MAG, MAGEA10, MAGEB1, MAGEB2, MAGED2, MAGEF1, MAGI1, MAGI2,
MAGI2-AS3, MAGI3, MAGIX, MAGOH, MAGOH-DT, MAGOHB, MAGT1, MAHAC, MAIP1, MAJIN, MAK, MAK16, MAL, MALAT1, MALL, MALRD1, MALSU1, MALT1, MALT1-AS1, MAMDC4, MAML1, MAML2, MAML3, MAMLD1, MAMSTR,
MAN1A1, MAN1A2, MAN1B1, MAN1B1-DT, MAN1C1, MAN2A1, MAN2A2, MAN2B1, MAN2B2, MAN2C1, MANBA, MANBAL, MANCR, MANEA, MANEA-DT, MANEAL, MANF, MANSC1, MAOA, MAP1A, MAP1B, MAP1LC3B, MAP1S, MAP2, MAP2K1,
MAP2K2, MAP2K3, MAP2K4, MAP2K5, MAP2K5-DT, MAP2K7, MAP3K1, MAP3K10, MAP3K11, MAP3K12, MAP3K13, MAP3K14, MAP3K15, MAP3K2, MAP3K20, MAP3K3, MAP3K4, MAP3K4-AS1, MAP3K5, MAP3K6, MAP3K7, MAP3K7CL, MAP3K8, MAP3K9, MAP3K9-DT,
MAP4, MAP4K1, MAP4K1-AS1, MAP4K2, MAP4K3, MAP4K3-DT, MAP4K4, MAP4K5, MAP6, MAP6D1, MAP7, MAP7-AS1, MAP7D1, MAP7D2, MAP7D3, MAPDA, MAPK1, MAPK10, MAPK11, MAPK12, MAPK13, MAPK14, MAPK15, MAPK1IP1L, MAPK3,
MAPK4, MAPK6, MAPK6-DT, MAPK7, MAPK8, MAPK8IP1, MAPK8IP2, MAPK8IP3, MAPK9, MAPK9-DT, MAPKAP1, MAPKAPK2, MAPKAPK3, MAPKAPK5, MAPKAPK5-AS1, MAPKBP1, MAPRE2, MAPRE3, MAPT, MAPT-IT1, MARCHF1, MARCHF10, MARCHF10-AS1, MARCHF2, MARCHF3,
MARCHF4, MARCHF5, MARCHF6, MARCHF6-DT, MARCHF7, MARCHF8, MARCHF9, MARCKS, MARCKSL1, MARF1, MARK2, MARK2P19, MARK3, MARK4, MARS1, MARS2, MARVELD1, MARVELD2, MARVELD3, MAST1, MAST2, MAST3, MAST4, MASTL, MAT2A,
MAT2B, MATCAP1, MATCAP2, MATK, MATN1, MATN1-AS1, MATN2, MATN3, MATN4, MATR3, MAU2, MAVS, MAX, MAZ, MB, MB21D2, MBD1, MBD2, MBD3, MBD3L1, MBD4, MBD5, MBD6, MBL1P, MBLAC1,
MBLAC2, MBNL1, MBNL3, MBOAT1, MBOAT2, MBOAT7, MBP, MBTD1, MBTPS1, MBTPS2, MC1R, MC3R, MC5R, MCAM, MCAT, MCC, MCCC1, MCCC2, MCCD1, MCEE, MCF2, MCF2L, MCF2L2, MCFD2, MCHR2-AS1,
MCIDAS, MCL1, MCM10, MCM2, MCM3, MCM3AP, MCM3AP-AS1, MCM4, MCM5, MCM6, MCM7, MCM8, MCM8-AS1, MCM9, MCMBP, MCOLN1, MCOLN2, MCOLN3, MCPH1, MCPH1-DT, MCRIP1, MCRIP2, MCRS1, MCTP1, MCTP2,
MCTS2, MCU, MCUB, MDC1, MDFIC, MDGA1, MDGA2, MDH1, MDH1B, MDH2, MDK, MDM2, MDM4, MDN1, MDP1, ME1, ME2, ME3, MEA1, MEAF6, MEAK7, MECOM, MECP2, MECR, MED1,
MED10, MED11, MED12L, MED13, MED13L, MED14, MED15, MED16, MED17, MED18, MED19, MED20, MED22, MED23, MED24, MED25, MED26, MED27, MED28, MED28-DT, MED29, MED30, MED31, MED4, MED6,
MED7, MED8, MED9, MEF2A, MEF2C, MEF2C-AS1, MEF2C-AS2, MEF2D, MEFV, MEG3, MEGF10, MEGF11, MEGF6, MEGF8, MEGF9, MEI1, MEIG1, MEIOB, MEIOC, MEIOSIN, MEIS1, MEIS2, MEIS3, MELK, MELTF,
MELTF-AS1, MEMO1, MEMO1P4, MEN1, MEPCE, MERTK, MESD, MEST, MESTIT1, MET, METAP1, METAP1D, METAP2, Metazoa_SRP, METRN, METRNL, METTL1, METTL13, METTL14, METTL14-DT, METTL15, METTL16, METTL17, METTL18, METTL21A,
METTL22, METTL23, METTL24, METTL25, METTL25B, METTL26, METTL2A, METTL2B, METTL3, METTL4, METTL5, METTL6, METTL8, METTL9, MEX3A, MEX3B, MEX3C, MEX3D, MFAP2, MFAP3, MFAP5, MFF, MFF-DT, MFGE8, MFHAS1,
MFN1, MFN2, MFNG, MFSD1, MFSD11, MFSD12, MFSD2A, MFSD2B, MFSD6, MFSD6L, MFSD8, MGA, MGAT1, MGAT2, MGAT3, MGAT4A, MGAT4B, MGAT5, MGAT5B, MGC16275, MGLL, MGME1, MGRN1, MGST1, MGST3,
MHENCR, MIA2, MIA2-AS1, MIA3, MIAT, MIB1, MIB2, MICA, MICAL1, MICAL2, MICAL3, MICALL1, MICALL2, MICB, MICOS10-DT, MICOS13, MICU1, MICU2, MICU3, MID1, MID2, MIDEAS, MIDEAS-AS1, MIDN, MIEF1,
MIEF2, MIEN1, MIER1, MIER2, MIER3, MIF, MIF4GD, MIF4GD-DT, MIGA1, MIGA2, MIIP, MILIP, MIMS1, MIMS2, MINAR1, MINCR, MINDY1, MINDY2, MINDY2-DT, MINDY3, MINDY4, MINK1, MINPP1, MIOS, MIPEP,
MIPEPP3, MIPOL1, MIR100HG, MIR1180, MIR1225, MIR1237, MIR124-1HG, MIR124-3, MIR1245B, MIR1250, MIR1253, MIR1258, MIR1260B, MIR1302-3, MIR130A, MIR130AHG, MIR132, MIR1322, MIR136, MIR137HG, MIR145, MIR1470, MIR148A, MIR148B, MIR149,
MIR152, MIR153-1, MIR1538, MIR155HG, MIR17HG, MIR181C, MIR181D, MIR191, MIR1915, MIR193A, MIR193B, MIR193BHG, MIR194-2HG, MIR196A1, MIR200A, MIR202HG, MIR203A, MIR203B, MIR210, MIR210HG, MIR2113HG, MIR212, MIR219A1, MIR219A2HG, MIR2278,
MIR22HG, MIR301B, MIR3074, MIR3124, MIR3142HG, MIR3143, MIR3150BHG, MIR3153, MIR3155A, MIR3165, MIR3178, MIR3180-4, MIR3181, MIR3183, MIR3185, MIR3187, MIR3188, MIR3189, MIR3190, MIR3193, MIR3195, MIR3196, MIR3199-2, MIR31HG, MIR320A,
MIR34AHG, MIR34B, MIR34C, MIR3613, MIR3621, MIR3659, MIR3659HG, MIR3661, MIR3663, MIR3665, MIR3677, MIR3678, MIR375, MIR378A, MIR378D2HG, MIR3913-1, MIR3928, MIR3936HG, MIR3939, MIR425, MIR4300HG, MIR4304, MIR4322, MIR4327, MIR4434,
MIR4435-2HG, MIR4448, MIR4449, MIR4453HG, MIR4458HG, MIR4470, MIR4479, MIR4482, MIR4488, MIR4492, MIR449C, MIR4500HG, MIR4505, MIR4512, MIR4515, MIR4519, MIR4520-2, MIR4521, MIR4522, MIR4525, MIR4530, MIR4531, MIR4540, MIR4634, MIR4638,
MIR4645, MIR4655, MIR4664, MIR4665, MIR4672, MIR4674, MIR4677, MIR4681, MIR4697HG, MIR4710, MIR4727, MIR4733, MIR4733HG, MIR4734, MIR4754, MIR4757, MIR4767, MIR4783, MIR4787, MIR4795, MIR4798, MIR5008, MIR503, MIR5091, MIR5188,
MIR520C, MIR548AL, MIR548AQ, MIR548AW, MIR548X2, MIR5588, MIR567, MIR5689HG, MIR5695, MIR5696, MIR5698, MIR5708, MIR574, MIR5787, MIR583, MIR584, MIR596, MIR6068, MIR6090, MIR615, MIR616, MIR618, MIR638, MIR6508, MIR662,
MIR6718, MIR6720, MIR6737, MIR6745, MIR6781, MIR6790, MIR6811, MIR6815, MIR6821, MIR6853, MIR6860, MIR6892, MIR6893, MIR7153, MIR7155, MIR759, MIR760, MIR762HG, MIR770, MIR7843, MIR7845, MIR7974, MIR7977, MIR9-1, MIR9-1HG,
MIR9-3HG, MIR933, MIR942, MIR99AHG, MIRLET7I, MIRLET7IHG, MIS12, MIS18A, MIS18BP1, MISFA, MISO1, MISP, MISP3, MITD1, MITF, MIX23, MIXL1, MKI67, MKKS, MKLN1, MKLN1-AS, MKNK1, MKNK2, MKRN1, MKRN2,
MKRN4P, MKS1, MKX, MLEC, MLF1, MLF1-DT, MLF2, MLH1, MLH3, MLKL, MLLT1, MLLT10, MLLT10P2, MLLT3, MLLT6, MLNR, MLPH, MLST8, MLX, MLXIP, MLXIPL, MLYCD, MMAB, MMACHC, MMD,
MMD2, MME, MMP10, MMP11, MMP14, MMP15, MMP16, MMP17, MMP2, MMP23B, MMP24OS, MMP28, MMS19, MMS22L, MMUT, MN1, MNAT1, MND1, MNMIP1, MNS1, MNT, MNX1, MNX1-AS2, MOAP1, MOB1A,
MOB1B, MOB3A, MOB3B, MOB3C, MOB4, MOCOS, MOCS1, MOCS2, MOCS2-DT, MOCS3, MOGAT1, MOGAT3, MOGS, MOK, MON1A, MON1B, MON2, MORC1, MORC2, MORC3, MORF4L1, MORF4L2, MORN1, MORN2, MORN4,
MORN5, MOSMO, MOSPD3, MOV10, MOV10L1, MOXD1, MPC1, MPC2, MPDU1, MPDU1-AS1, MPDZ, MPG, MPHOSPH10, MPHOSPH10P1, MPHOSPH6, MPHOSPH8, MPHOSPH9, MPI, MPIG6B, MPLKIP, MPND, MPO, MPP1, MPP2, MPP3,
MPPE1, MPPED1, MPPED2, MPRIP, MPST, MPV17, MPV17L, MPV17L2, MPZL1, MPZL2, MRAP2, MRAS, MRC2, MRE11, MREG, MRFAP1, MRFAP1L1, MRFAP1L2, MRGBP, MRGPRF, MRGPRG-AS1, MRI1, MRM1, MRM2, MRM3,
MRNIP, MRNIP-DT, MRO, MROH1, MROH5, MROH6, MROH8, MRPL1, MRPL10, MRPL11, MRPL12, MRPL13, MRPL14, MRPL15, MRPL16, MRPL17, MRPL18, MRPL19, MRPL2, MRPL20, MRPL20-AS1, MRPL21, MRPL22, MRPL23, MRPL24,
MRPL28, MRPL3, MRPL30, MRPL32, MRPL33, MRPL34, MRPL35, MRPL36, MRPL37, MRPL38, MRPL39, MRPL4, MRPL40, MRPL41, MRPL42, MRPL43, MRPL44, MRPL46, MRPL48, MRPL49, MRPL50, MRPL51, MRPL52, MRPL53, MRPL54,
MRPL55, MRPL57, MRPL58, MRPL9, MRPS10, MRPS11, MRPS12, MRPS14, MRPS15, MRPS16, MRPS17, MRPS18A, MRPS18B, MRPS18C, MRPS2, MRPS21, MRPS22, MRPS23, MRPS24, MRPS25, MRPS26, MRPS27, MRPS28, MRPS30, MRPS30-DT,
MRPS31, MRPS31P5, MRPS33, MRPS34, MRPS35, MRPS5, MRPS6, MRPS7, MRRF, MRS2, MRTFA, MRTFB, MRTO4, MS4A13, MS4A15, MSANTD1, MSANTD2, MSANTD2-AS1, MSANTD3, MSANTD4, MSC, MSC-AS1, MSH2, MSH3, MSH5,
MSH5-SAPCD1, MSH6, MSI1, MSI2, MSL1, MSL2, MSL3, MSL3P1, MSLN, MSLNL, MSMO1, MSMP, MSN, MSRA, MSRB1, MSRB3, MST1, MST1L, MST1R, MSTO1, MSX1, MT-CO2, MT-CYB, MT-ND1, MT-ND2,
MT-ND5, MT-RNR1, MT-TD, MT-TF, MT-TI, MT-TL1, MT-TM, MT-TP, MT1E, MT1G, MT1H, MT1IP, MT1JP, MT1X, MT2A, MT3, MTA1, MTA1-DT, MTA2, MTA3, MTAP, MTBP, MTCH1, MTCH2, MTCL1,
MTCL2, MTCO1P38, MTCO3P12, MTCP1, MTDH, MTERF1, MTERF2, MTERF3, MTERF4, MTF1, MTF2, MTFMT, MTFP1, MTFR1, MTFR1L, MTFR2, MTG1, MTG2, MTHFD1L, MTHFD2, MTHFD2L, MTHFR, MTHFS, MTHFSD, MTIF2,
MTIF3, MTLN, MTM1, MTMR1, MTMR10, MTMR12, MTMR14, MTMR2, MTMR4, MTMR7, MTMR9, MTMR9LP, MTNAP1, MTNR1A, MTO1, MTOR, MTPN, MTR, MTRES1, MTREX, MTRF1, MTRF1L, MTRFR, MTRR, MTSS1,
MTSS2, MTTP, MTURN, MTUS1, MTUS1-DT, MTUS2, MTX1, MTX2, MTX3, MUC1, MUC3A, MUCL1, MUL1, MUS81, MUTYH, MVB12A, MVB12B, MVD, MVK, MVP, MX1, MXD1, MXD3, MXD4, MXI1,
MXRA7, MXRA8, MYADM, MYB, MYBBP1A, MYBL1, MYBL2, MYBPC1, MYBPC2, MYC, MYCBP, MYCBP2, MYCBP2-AS1, MYCBPAP, MYCL, MYCN, MYCNOS, MYD88, MYDGF, MYEF2, MYEOV, MYG1, MYH10, MYH11, MYH14,
MYH9, MYH9-DT, MYL11, MYL12-AS1, MYL12A, MYL12B, MYL3, MYL5, MYL6, MYL6B, MYL6B-AS1, MYL9, MYLIP, MYLK, MYLK3, MYMK, MYNN, MYO10, MYO15A, MYO15B, MYO16, MYO18A, MYO19, MYO1A, MYO1B,
MYO1C, MYO1D, MYO1F, MYO1H, MYO3A, MYO3B-AS1, MYO5A, MYO5B, MYO5C, MYO6, MYO7A, MYO9A, MYO9B, MYOCD, MYOD1, MYOF, MYOM1, MYOM2, MYOM3, MYORG, MYOZ3, MYPOP, MYRF, MYRIP, MYSM1,
MYT1L, MYZAP, MZF1, MZT1, MZT2A, MZT2B, N4BP1, N4BP2, N4BP2L2, N4BP3, NAA10, NAA15, NAA16, NAA20, NAA25, NAA30, NAA35, NAA38, NAA40, NAA50, NAA50P2, NAA60, NAA80, NAAA, NAALADL2,
NAB1, NAB2, NABP1, NABP2, NACA, NACAD, NACC1, NACC2, NADK, NADK2, NADSYN1, NAE1, NAF1, NAGK, NAGLU, NAGPA, NAGPA-AS1, NAGS, NAIF1, NALCN, NALF1, NALT1, NAMPT, NAMPT-AS1, NANOS1,
NANOS2, NANP, NANS, NAP1L1, NAP1L4, NAPA, NAPB, NAPEPLD, NAPG, NAPRT, NARF, NARF-AS2, NARS1, NARS2, NASP, NAT10, NAT14, NAT16, NAT9, NAV1, NAV2, NAV3, NAXD, NAXD-AS1, NAXE,
NAXEP1, NBAS, NBEA, NBEAL1, NBEAL2, NBN, NBPF10, NBPF11, NBPF15, NBPF19, NBPF25P, NBPF26, NBPF3, NBPF9, NBR1, NBR2, NCALD, NCAM1-AS2, NCAM2, NCAPD2, NCAPD3, NCAPG, NCAPG2, NCAPH, NCAPH2,
NCBP1, NCBP2, NCBP2AS2, NCBP2L, NCBP3, NCDN, NCEH1, NCK1, NCK1-DT, NCK2, NCKAP1, NCKAP5, NCKAP5-AS2, NCKAP5L, NCKIPSD, NCLN, NCMAP, NCOA1, NCOA2, NCOA3, NCOA4, NCOA5, NCOA6, NCOA7, NCOR1,
NCOR2, NCR3LG1, NCS1, NCSTN, NDC1, NDC80, NDE1, NDEL1, NDFIP1, NDFIP2, NDFIP2-AS1, NDNF, NDOR1, NDP-AS1, NDRG1, NDRG2, NDRG3, NDRG4, NDST1, NDST2, NDST3, NDUFA1, NDUFA10, NDUFA11, NDUFA12,
NDUFA13, NDUFA2, NDUFA3, NDUFA5, NDUFA6, NDUFA6-DT, NDUFA7, NDUFA8, NDUFA9, NDUFAB1, NDUFAF1, NDUFAF3, NDUFAF4, NDUFAF5, NDUFAF6, NDUFAF7, NDUFAF8, NDUFB1, NDUFB10, NDUFB11, NDUFB2, NDUFB2-AS1, NDUFB3, NDUFB6, NDUFB7,
NDUFB9, NDUFC1, NDUFC2, NDUFC2-KCTD14, NDUFS1, NDUFS2, NDUFS3, NDUFS4, NDUFS6, NDUFS7, NDUFS8, NDUFV1, NDUFV1-DT, NDUFV2, NDUFV2-AS1, NDUFV3, NEAT1, NEBL, NECAB2, NECAB3, NECAP1, NECAP2, NECTIN1, NECTIN2, NECTIN3,
NEDD1, NEDD4, NEDD4L, NEDD8, NEDD8-MDP1, NEFH, NEFHP2, NEFL, NEFM, NEGR1, NEIL1, NEIL2, NEIL3, NEK1, NEK10, NEK11, NEK2-DT, NEK3, NEK4, NEK5, NEK6, NEK7, NEK8, NEK9, NELFA,
NELFB, NELFCD, NELFE, NELL2, NEMF, NEMP1, NEMP2, NEMP2-DT, NENF, NEO1, NEPRO-AS1, NES, NET1, NETO1, NETO2, NEU3, NEURL1, NEURL1B, NEURL2, NEURL3, NEURL4, NEUROG2, NEUROG2-AS1, NEUROG3, NEXN,
NF1, NF2, NFASC, NFAT5, NFATC1, NFATC2, NFATC2IP, NFATC3, NFATC4, NFE2, NFE2L1, NFE2L1-DT, NFE2L2, NFE2L3, NFIA, NFIA-AS2, NFIB, NFIB-AS1, NFIC, NFIL3, NFIX, NFKB1, NFKB2, NFKBIA, NFKBIB,
NFKBID, NFKBIE, NFKBIL1, NFKBIZ, NFRKB, NFS1, NFU1, NFX1, NFYB, NFYC, NGB, NGDN, NGEF, NGF, NGFR, NGLY1, NGRN, NHEJ1, NHERF1, NHERF2, NHLRC1, NHLRC2, NHLRC3, NHP2, NHS,
NHSL1, NHSL2, NHSL3, NIBAN1, NIBAN2, NIBAN3, NICN1, NICOL1, NID1, NID2, NIF3L1, NIFK, NIFK-AS1, NIFKP2, NIM1K, NIN, NINJ1, NINJ2, NINJ2-AS1, NINL, NIP7, NIPA1, NIPA2, NIPAL1, NIPAL2,
NIPAL3, NIPAL4, NIPBL, NIPSNAP1, NIPSNAP2, NIPSNAP3A, NIPSNAP3B, NISCH, NIT1, NIT2, NKAIN1, NKAIN2, NKAIN3, NKAIN4, NKAPD1, NKAPP1, NKD1, NKD2, NKILA, NKIRAS1, NKIRAS2, NKPD1, NKRF, NKTR, NKX1-1,
NKX2-1, NKX2-8, NKX6-1, NKX6-2, NLE1, NLGN1, NLGN2, NLGN3, NLK, NLN, NLRC5, NLRP12, NLRX1, NMD3, NME1, NME1-NME2, NME2, NME3, NME4, NME6, NME9, NMNAT1, NMNAT3, NMRAL1, NMRK1,
NMT1, NMT2, NMU, NMUR1, NNMT, NNT, NOA1, NOAZFP, NOB1, NOC2L, NOC2LP1, NOC3L, NOC4L, NOCT, NOD1, NOD2, NOL10, NOL11, NOL12, NOL3, NOL4, NOL4L, NOL6, NOL7, NOL8,
NOL9, NOM1, NOMO1, NOMO2, NOMO3, NONO, NOP10, NOP14, NOP16, NOP2, NOP35P1, NOP53, NOP56, NOP58, NOP9, NOPCHAP1, NORAD, NOS1, NOS1AP, NOS3, NOSIP, NOTCH1, NOTCH2P1, NOTUM, NOVA2,
NOX4, NOX5, NOXA1, NOXO1, NPAP1, NPAS1, NPAS2, NPAS3, NPAT, NPB, NPC1, NPC1L1, NPC2, NPDC1, NPEPPS, NPEPPSP1, NPFFR1, NPHP1, NPHP3, NPHP3-ACAD11, NPHP3-AS1, NPHP4, NPHS1, NPHS2, NPIPB2,
NPL, NPLOC4, NPM2, NPNT, NPPB, NPPC, NPR1, NPR3, NPRL2, NPRL3, NPTN, NPTX1, NPTX2, NPTXR, NPW, NPY, NPY1R, NPY2R, NPY5R, NQO1, NQO1-AS1, NQO1-DT, NQO2, NQO2-AS1, NR0B1,
NR1D1, NR1D2, NR1H2, NR1H3, NR1I2, NR2C1, NR2C2, NR2C2AP, NR2E1, NR2E3, NR2F1, NR2F1-AS1, NR2F2, NR2F2-AS1, NR2F6, NR3C1, NR3C2, NR4A1, NR4A2, NR4A3, NR5A1, NR6A1, NRAD1, NRARP, NRAS,
NRAV, NRBF2, NRBP1, NRBP2, NRCAM, NRDC, NRDE2, NREP, NRF1, NRG1, NRG2, NRG3, NRG4, NRGN, NRIP1, NRIP3, NRIP3-DT, NRL, NRM, NRN1, NRN1L, NRP1, NRP2, NRROS, NRSN2,
NRSN2-AS1, NRTN, NRXN1, NRXN2, NRXN3, NSA2, NSD1, NSD2, NSD3, NSDHL, NSFL1C, NSG1, NSG2, NSL1, NSMAF, NSMCE1, NSMCE1-DT, NSMCE2, NSMCE3, NSMCE4A, NSMF, NSRP1, NSUN2, NSUN3, NSUN4,
NSUN5, NSUN5P1, NSUN5P2, NSUN6, NT5C, NT5C1A, NT5C2, NT5C3A, NT5C3B, NT5DC1, NT5DC2, NT5DC3, NT5DC4, NT5E, NT5M, NTAN1, NTAN1P3, NTAQ1, NTF3, NTF4, NTHL1, NTM, NTMT1, NTMT2, NTN1,
NTN3, NTN4, NTNG1, NTNG2, NTPCR, NTRK1, NTRK2, NTRK3, NTS, NTSR1, NUB1, NUBP2, NUBPL, NUCB1, NUCB2, NUCKS1, NUCLEOLIN, NUDC, NUDCD1, NUDCD2, NUDCD3, NUDT1, NUDT13, NUDT14, NUDT16,
NUDT16-DT, NUDT16L1, NUDT16L2P, NUDT17, NUDT18, NUDT19, NUDT19P6, NUDT2, NUDT21, NUDT22, NUDT3, NUDT4, NUDT5, NUDT6, NUDT8, NUDT9, NUF2, NUFIP1, NUFIP2, NUMA1, NUMBL, NUP107, NUP153, NUP155, NUP160,
NUP188, NUP205, NUP210, NUP214, NUP37, NUP42, NUP43, NUP50, NUP50-DT, NUP54, NUP58, NUP62, NUP85, NUP88, NUP93-DT, NUP98, NUPR1, NUS1, NUSAP1, NUTF2, NUTM1, NUTM2A-AS1, NUTM2B-AS1, NWD1, NWD2,
NXF1, NXN, NXNL2, NXPE3, NXPH1, NXPH2, NXPH3, NXPH4, NXT1, NXT2, NYAP1, NYNRIN, OAF, OARD1, OAS2, OAS3, OASL2P, OAT, OAZ1, OAZ2, OAZ3, OBI1-AS1, OBSCN, OBSCN-AS1, OBSL1,
OCEL1, OCIAD1, OCIAD2, OCLN, OCRL, ODAD1, ODAD2, ODAD3, ODAD4, ODAPH, ODC1, ODF2, ODF2L, ODR4, OFD1, OGA, OGDH, OGDHL, OGFOD1, OGFOD2, OGFOD3, OGFR, OGFR-AS1, OGFRL1, OGT,
OIP5, OIP5-AS1, OLA1, OLFM1, OLFM2, OLFML2A, OLFML2B, OLFML3, OLIG1, OLIG2, OMA1, ONECUT1, OOEP, OPA1, OPA3, OPCML, OPHN1, OPLAH, OPN3, OPRD1, OPRL1, OPTN, OR13C2, OR1X1P, OR1X5P,
OR2Q1P, OR2W1-AS1, OR4G3P, OR4G6P, OR7E14P, OR7E24, OR8T1P, ORAI1, ORAI2, ORAI3, ORC1, ORC2, ORC3, ORC5, ORC6, ORMDL1, ORMDL2, ORMDL3, OS9, OSBP2, OSBPL10, OSBPL11, OSBPL1A, OSBPL3, OSBPL5,
OSBPL6, OSBPL7, OSBPL8, OSBPL9, OSCAR, OSCP1, OSER1, OSER1-DT, OSGEP, OSGEPL1, OSGEPL1-AS1, OSGIN1, OSGIN2, OSMR, OSR2, OST4, OSTF1, OSTM1, OTOA, OTOG, OTOP2, OTUB1, OTUB2, OTUD1, OTUD3,
OTUD4, OTUD5, OTUD6B, OTUD7A, OTUD7B, OTULIN, OTULIN-DT, OTULINL, OTX1, OVCA2, OVOL1, OVOL2, OVOS2P, OXA1L, OXA1L-DT, OXCT1, OXCT2, OXGR1, OXLD1, OXNAD1, OXR1, OXSM, OXSR1, OXTR, P2RX4,
P2RX5, P2RX5-TAX1BP3, P2RX6, P2RY1, P2RY2, P2RY6, P3H1, P3H2, P3H2-AS1, P3H3, P3H4, P4HA1, P4HA2, P4HA3, P4HB, P4HTM, PA2G4, PAAF1, PABIR1, PABIR2, PABIR3, PABPC1, PABPC1L, PABPC4, PABPC4L,
PABPC5, PABPN1, PACC1, PACRG, PACRG-AS1, PACRGL, PACS1, PACS2, PACSIN1, PACSIN2, PACSIN3, PADI2, PAFAH1B1, PAFAH1B2, PAFAH1B3, PAFAH2, PAG1, PAGE4, PAGR1, PAH, PAICS, PAIP1, PAIP2, PAIP2B, PAK1,
PAK1IP1, PAK2, PAK4, PAK6-AS1, PALB2, PALD1, PALLD, PALM, PALM2, PALM2AKAP2, PALM3, PALS1, PALS2, PAM, PAM16, PAMR1, PAN2, PAN3, PANK1, PANK1-AS1, PANK2, PANK3, PANK4, PANX1, PANX2,
PAOX, PAPLN, PAPOLA, PAPSS1, PAPSS2, PAQR3, PAQR4, PAQR5-DT, PAQR8, PAQR9, PAQR9-AS1, PARAIL, PARD3, PARD3B, PARD6A, PARD6B, PARD6G, PARG, PARGP1, PARK7, PARL, PARM1, PARN, PARP1, PARP10,
PARP12, PARP14, PARP16, PARP2, PARP3, PARP4, PARP6, PARP8, PARP9, PARPBP, PARS2, PARVA, PARVB, PASK, PATJ, PATL1, PATL1-DT, PATL2, PATZ1, PAWR, PAWRP1, PAX5, PAX6, PAX7, PAX8,
PAX8-AS1, PAXBP1, PAXBP1-AS1, PAXIP1, PAXIP1-DT, PBDC1, PBK, PBLD, PBRM1, PBX1, PBX2, PBX3, PBX4, PC, PCAT7, PCBD1, PCBD2, PCBP1, PCBP1-AS1, PCBP2, PCBP3, PCBP4, PCCA, PCCB, PCDH1,
PCDH10, PCDH15, PCDH17, PCDH19, PCDH7, PCDH8, PCDH9, PCDHA13, PCDHA2, PCDHA3, PCDHA4, PCDHA5, PCDHA6, PCDHA7, PCDHA8, PCDHAC1, PCDHAC2, PCDHB10, PCDHB11, PCDHB12, PCDHB14, PCDHB16, PCDHB18P, PCDHB2, PCDHB3,
PCDHB4, PCDHB5, PCDHB7, PCDHB8, PCDHB9, PCDHGA4, PCDHGB6, PCDHGB7, PCED1A, PCED1B, PCED1CP, PCGF1, PCGF2, PCGF3, PCGF3-AS1, PCGF5, PCGF6, PCID2, PCIF1, PCK2, PCLAF, PCLO, PCM1, PCMT1, PCMTD1,
PCMTD2, PCNA, PCNP, PCNPP2, PCNT, PCNX1, PCNX3, PCNX4, PCNX4-DT, PCOLCE, PCOLCE-AS1, PCOLCE2, PCOTH, PCP4, PCSK1N, PCSK2, PCSK4, PCSK5, PCSK6, PCSK7, PCSK9, PCTP, PCYOX1, PCYOX1L, PCYT1A,
PCYT2, PDAP1, PDCD1, PDCD10, PDCD11, PDCD2, PDCD2L, PDCD5, PDCD6, PDCD6IP, PDCD6IPP2, PDCD7, PDCL, PDCL2, PDCL3, PDE11A, PDE1B, PDE1C, PDE2A, PDE2A-AS1, PDE3A, PDE3B, PDE4A, PDE4B, PDE4C,
PDE4D, PDE4D-AS1, PDE4DIP, PDE4DIPP6, PDE5A, PDE6B, PDE6D, PDE7A, PDE7B, PDE7B-AS1, PDE8A, PDE8B, PDE9A, PDF, PDGFA, PDGFA-DT, PDGFB, PDGFC, PDGFD, PDGFRA, PDGFRB, PDGFRL, PDHA1, PDHB, PDHX,
PDIA3, PDIA4, PDIA5, PDIA6, PDIK1L, PDK1, PDK2, PDK3, PDLIM1, PDLIM2, PDLIM3, PDLIM4, PDLIM5, PDLIM7, PDP1, PDP2, PDPK1, PDPK2P, PDPN, PDPR, PDPR2P, PDRG1, PDS5A, PDS5B, PDSS1,
PDSS2, PDXDC1, PDXDC2P, PDXDC2P-NPIPB14P, PDXK, PDXP, PDXP-DT, PDZD11, PDZD2, PDZD7, PDZD8, PDZD9, PDZK1IP1, PDZRN3, PEA15, PEAK1, PEAK3, PEAR1, PEBP4, PECR, PEDS1, PEDS1-UBE2V1, PEF1, PEG10, PELI1,
PELI2, PELI3, PELO, PELO-AS1, PELP1, PELP1-DT, PEMT, PENK, PEPD, PER1, PER2, PER3, PERP, PET100, PET117, PEX1, PEX10, PEX11G, PEX12, PEX14, PEX16, PEX19, PEX2, PEX26, PEX3,
PEX5, PEX5L, PEX6, PFAS, PFDN2, PFDN4, PFDN5, PFDN6, PFKFB2, PFKFB3, PFKFB3-AS1, PFKFB4, PFKL, PFKM, PFKP, PFKP-DT, PFN1, PFN2, PFN3, PFN4, PGAM1, PGAM5, PGAP1, PGAP2, PGAP3,
PGAP4, PGAP6, PGBD1, PGBD2, PGBD4, PGBD5, PGCKA1, PGD, PGF, PGGHG, PGGT1B, PGK1, PGLS, PGLS-DT, PGLYRP3, PGLYRP4, PGM1, PGM2, PGM2L1, PGM3, PGM5, PGM5P2, PGM5P3-AS1, PGP, PGPEP1,
PGPEP1L, PGRMC1, PGRMC2, PGS1, PHACTR2, PHACTR3, PHACTR4, PHAF1, PHAX, PHB1, PHB2, PHC1, PHC2, PHC3, PHETA1, PHF1, PHF10, PHF11, PHF12, PHF13, PHF19, PHF2, PHF20, PHF20L1, PHF21A,
PHF23, PHF24, PHF3, PHF5A, PHF6, PHF7, PHF8, PHIP, PHKA1, PHKA2, PHKB, PHKG1, PHKG2, PHLDA1, PHLDA2, PHLDA3, PHLDB1, PHLDB2, PHLDB3, PHLPP1, PHLPP2, PHOSPHO1, PHOSPHO2, PHOX2A, PHOX2B,
PHOX2B-AS1, PHPT1, PHRF1, PHTF1, PHTF2, PHYH, PHYHD1, PHYHIP, PHYHIPL, PI4K2B, PI4KA, PI4KB, PIAS1, PIAS2, PIAS3, PIAS4, PIBF1, PICALM, PICART1, PICK1, PIDD1, PIERCE1, PIERCE2, PIEZO1, PIEZO2,
PIF1, PIGA, PIGB, PIGBOS1, PIGC, PIGF, PIGG, PIGH, PIGK, PIGL, PIGN, PIGO, PIGO-AS1, PIGP, PIGQ, PIGS, PIGT, PIGU, PIGV, PIGW, PIGX, PIGZ, PIH1D1, PIH1D2, PIK3AP1
